GO term: regulation of post-transcriptional gene silencing
Species: Sus scrofa
Database: Gene Ontology annotations
Description: Any process that modulates the frequency, rate or extent of the inactivation of gene expression by a posttranscriptional mechanism.
Identifier: GO:0060147
Synonyms: regulation of posttranscriptional gene silencing
Parent terms: is a regulation of gene expression
Regulates: regulates post-transcriptional gene silencing
Child terms with annotated genes: positive regulation of post-transcriptional gene silencing (7); negative regulation of post-transcriptional gene silencing (7); regulation of post-transcriptional gene silencing by regulatory ncRNA (16)
Aspect: biological process
Evidence codes: IEA electronic annotation

Genes annotated directly (1):
- FOCAD (focadhesin): involved in, IEA

Further genes annotated to more specific terms (16):
- ZC3H10 (zinc finger CCCH-type containing 10)
- TRUB1 (TruB pseudouridine synthase family member 1)
- MAEL (maelstrom spermatogenic transposon silencer)
- FXR1 (FMR1 autosomal homolog 1)
- BCDIN3D (BCDIN3 domain containing RNA methyltransferase)
- LIN28B (lin-28 homolog B)
- TENT2 (terminal nucleotidyltransferase 2)
- A0A8D0P6A0
- PUM1 (pumilio RNA binding family member 1)
- TIAL1 (TIA1 cytotoxic granule associated RNA binding protein like 1)
- FMR1 (Fragile X messenger ribonucleoprotein 1)
- LIN28A (lin-28 homolog A)
- DND1 (DND microRNA-mediated repression inhibitor 1)
- PUM2 (pumilio RNA binding family member 2)
- ELOB (elongin B)
- TGFB1 (transforming growth factor beta 1)
